Organism: Homo sapiens
Source: ChEA3 tissue library, breast
Content: genes co-expressed with the factor in samples of this tissue

Co-expressed genes (300):
CCL14, CLEC14A, PLVAP, ECSCR, ADCY4, DIPK2B, ADAM33, AQP1, ADGRL4, RAMP2, ENG, ARHGEF15, SERPING1, RASIP1, CDH5, GJA4, CD34, SPARCL1, HSPA12B, LIMS2, PTPRB, MEOX1, CYGB, LMOD1, LDB2,
CLDN5, EGFL7, HIC1, PLAC9, MFAP4, HYAL2, SPRY1, PLPP1, PECAM1, BTNL9, SERPINF1, S1PR1, AC255361.1, GIMAP8, EMCN, RBP7, DCHS1, JAM2, DEPP1, DLL4, TIE1, GIMAP6, ADGRA2, SH2D3C, CXCL12,
ACVRL1, NOTCH4, ANGPTL2, CPXM2, PODN, CFD, SLIT3, LHFPL6, KDR, FCGRT, PCDH12, APOLD1, CLEC3B, VWF, VEGFD, OLFML1, RAB3IL1, GSN, SEMA3G, EBF1, MTMR9LP, TEK, ACTA2, TNS2, FES,
KANK3, CCL15-CCL14, RNASE1, ARHGEF25, TCN2, C1R, ROBO4, IGF2, RHOJ, KCTD12, ZNF423, CD93, PDGFRB, TMEM204, SCN4B, CD36, HSPB2-C11orf52, FXYD1, CYYR1, FLT1, A2M, PCOLCE, STING1, AC009336.19, STAB1,
ACKR1, DCN, C1QTNF5, MYH11, CBX7, ISLR, COX4I2, PDE2A, ZCCHC24, HSPB6, NOS3, IGHA2, SELENON, EPAS1, FILIP1L, CD300LG, ARAP3, TNN, LTBP4, DOC2B, ITIH5, ECM2, ISM1, ARHGEF40, PALMD,
EGFLAM, IGSF10, DPT, PEAR1, RERE, EFEMP2, MYL9, SCARF1, PDGFD, RAPGEF3, FOLR2, COL15A1, SORBS3, GPRC5B, NOSTRIN, GPIHBP1, DAAM2, C1QTNF1, MEOX2, FLT4, CCDC3, RASA4, ADRA2A, GPR4, SMOC2,
ARHGAP31, SVEP1, CD248, RAI2, FBLN5, ADAMTS5, CNN1, MMP23A, SOX18, SHE, IGFBP7, PLEKHO2, HLA-E, GYPC, MXRA8, FMO2, LRRC32, JCAD, C1S, KLF2, ZDHHC1, MRGPRF, GALNT16, TCF4, PALM,
PLXND1, IGF1, KANK2, RASL12, PTGDS, IGHA1, SYNPO, JUN, EZH1, OGN, ENPP2, IRAG1, TACR1, HSPG2, NPR1, TNXB, SKI, TGFB1I1, HLF, NISCH, ALDH1A2, GIMAP1-GIMAP5, APOL3, VAMP2, COL6A2,
TGFBR3, TBKBP1, PLPP3, LILRB5, NUCB1, TNS1, PPM1F, ITGA1, ABCA10, PDZRN3, PLSCR4, RUNX1T1, COL6A1, HOXD8, SLC16A11, RP5-1052I5.2, TNFSF12, AOC3, TAMALIN, ITGA7, CNRIP1, TBX15, PDGFRL, BCL6B, FXYD6,
ADD1, EMILIN1, NID1, SHC2, LYVE1, PHLDB1, GDF10, THBS4, PPP1R12B, LTBP3, HDAC7, ADAMTS10, TMEM119, CRTC3, H6PD, COL18A1, AQP7, PLEKHA4, EXOC3L1, HLX, TNFRSF14, MOCS1, COL4A2, PDK4, CTDSP1,
CSF1R, CALHM2, CYB5R3, RGL1, LAMA4, COL14A1, DOCK6, VASH1, C1QC, ZNF358, ZSCAN18, CCDC80, COL6A6, CALCOCO1, AEBP1, MCAM, SNRK, PALD1, ZNF853, SPSB3, NOD1, FZD4, MAP3K6, SORBS1, SYNPO2,
PKDCC, SOCS3, LCN6, PNPLA2, LBH, MTATP6P1, CPZ, RP11-96C23.11, ZFP36L2, GPX3, TBX5, ZBTB47, FAM162B, LAMB2, RDH5, NES, EHD2, RBPMS, ANK2, ACE, PPP1R12C, ARHGEF17, EBF2, TIMP3, TMEM176B

Transcription factor: HOXD9 (homeobox D9)
